negative regulation of neutrophil differentiation
Xenopus tropicalis, Gene Ontology annotations

Any process that stops, prevents, or reduces the frequency, rate or extent of neutrophil differentiation.

Identifier: GO:0045659
Synonyms: down regulation of neutrophil differentiation; down-regulation of neutrophil differentiation; downregulation of neutrophil differentiation
Parent terms: is a negative regulation of granulocyte differentiation; is a regulation of neutrophil differentiation
Regulates: negatively regulates neutrophil differentiation
Aspect: biological process
Evidence codes: IBA biological aspect of ancestor

Genes annotated directly (1):
- inpp5d (inositol polyphosphate-5-phosphatase D): involved in, IBA
